Organism: Caenorhabditis elegans
Source: WormBase phenotype annotations

Genes whose perturbation gives this phenotype (1):
- glr-1 (Glutamate receptor 1): (allele) WBPaper00041586

Phenotype: short-term associative memory phenotype
Animals exhibit variations in their recalled and repeated responses to stimuli they are exposed to during learning and memory paradigms over the short term, compared to controls. Short-term memory is memory that lasts for minutes to hours after the learning (training) event(s).
Identifier: WBPhenotype:0002601
Synonyms: short-term associative memory abnormal; short-term associative memory variant
Parent terms: is a associative memory phenotype
